positive regulation of T cell mediated immune response to tumor cell
Mus musculus, Gene Ontology annotations

Any process that activates or increases the frequency, rate, or extent of a T cell mediated immune response to tumor cell.

Identifier: GO:0002842
Synonyms: positive regulation of T cell mediated immune response to tumour cell; positive regulation of T lymphocyte mediated immune response to tumor cell; positive regulation of T-cell mediated immune response to tumor cell; positive regulation of T-lymphocyte mediated immune response to tumor cell; up regulation of T cell mediated immune response to tumor cell; up-regulation of T cell mediated immune response to tumor cell
Parent terms: is a positive regulation of T cell mediated immunity; is a positive regulation of immune response to tumor cell; is a regulation of T cell mediated immune response to tumor cell
Regulates: positively regulates T cell mediated immune response to tumor cell
Child terms with annotated genes: positive regulation of T cell mediated cytotoxicity directed against tumor cell target (2)
Aspect: biological process
Evidence codes: IBA biological aspect of ancestor; IDA direct assay; IEA electronic annotation; ISO sequence orthology; ISS sequence or structural similarity

Genes annotated directly (7):
- Cd24a (CD24a antigen): acts upstream of or within, IDA PMID:7774619
- Fbxo38 (F-box protein 38): involved in, ISS; IBA; IEA; ISO
- Hspd1 (heat shock protein 1 (chaperonin)): involved in, IEA; ISO
- Klhl22 (kelch-like 22): involved in, IEA; ISO
- Prkaa1 (protein kinase, AMP-activated, alpha 1 catalytic subunit): acts upstream of or within, ISO | involved in, IEA; ISO
- Ufl1 (UFM1 specific ligase 1): acts upstream of or within, ISO
- Ywhag (tyrosine 3-monooxygenase/tryptophan 5-monooxygenase activation protein, gamma polypeptide): acts upstream of or within, ISO | involved in, IEA; ISO

Further genes annotated to more specific terms (2):
Mr1, Slc22a13
